Thylamys elegans: curated Gene Ontology annotations
Source: UniProt-GOA
Evidence codes: ISS sequence or structural similarity

NADH dehydrogenase (ubiquinone) activity (molecular function, GO:0008137)
- MT-ND4L (NADH-ubiquinone oxidoreductase chain 4L): enables, ISS

mitochondrial inner membrane (cellular component, GO:0005743)
- MT-CYB (Cytochrome b): located in, ISS
- MT-ND4L: located in, ISS

respiratory chain complex I (cellular component, GO:0045271)
- MT-ND4L: part of, ISS
